regulation of keratinocyte apoptotic process
Mus musculus, Gene Ontology annotations

Any process that modulates the frequency, rate or extent of keratinocyte apoptotic process.

Identifier: GO:1902172
Parent terms: is a regulation of epithelial cell apoptotic process
Regulates: regulates keratinocyte apoptotic process
Child terms with annotated genes: negative regulation of keratinocyte apoptotic process (2); positive regulation of keratinocyte apoptotic process (3)
Aspect: biological process
Evidence codes: IEA electronic annotation; ISO sequence orthology; ISS sequence or structural similarity

Genes annotated directly (2):
- Zfp36 (zinc finger protein 36): involved in, ISS; IEA; ISO
- Zfp36l1 (zinc finger protein 36, C3H type-like 1): involved in, ISS; IEA; ISO

Further genes annotated to more specific terms (5):
- Gsn (gelsolin)
- Pias4 (protein inhibitor of activated STAT 4)
- Serpinb13 (serine (or cysteine) peptidase inhibitor, clade B (ovalbumin), member 13)
- Sfrp4 (secreted frizzled-related protein 4)
- Trim32 (tripartite motif-containing 32)
